Gene set: TG(22:1(13Z)/22:4(7Z,10Z,13Z,16Z)/o-18:0)
Species: Homo sapiens
Database: Harmonizome dataset HMDB Metabolites of Enzymes
Link: http://www.hmdb.ca/metabolites/HMDB51781
Set type: metabolite
Association: protein-metabolite associations by manual literature curation
Measurement: association by literature curation

Genes (34):
- APOA1 (apolipoprotein A1)
- APOA4 (apolipoprotein A4)
- APOA5 (apolipoprotein A5)
- APOB (apolipoprotein B)
- APOC3 (apolipoprotein C3)
- APOE (apolipoprotein E)
- CD36 (CD36 molecule (CD36 blood group))
- CEL (carboxyl ester lipase)
- CES1 (carboxylesterase 1)
- CETP (cholesteryl ester transfer protein)
- CPT1A (carnitine palmitoyltransferase 1A)
- CPT1B (carnitine palmitoyltransferase 1B)
- CPT2 (carnitine palmitoyltransferase 2)
- DGAT1 (diacylglycerol O-acyltransferase 1)
- DGAT2 (diacylglycerol O-acyltransferase 2)
- LIPA (lipase A, lysosomal acid type)
- LIPC (lipase C, hepatic type)
- LIPE (lipase E, hormone sensitive type)
- LIPF (lipase F, gastric type)
- LIPG (lipase G, endothelial type)
- LPL (lipoprotein lipase)
- MGLL (monoglyceride lipase)
- MOGAT1 (monoacylglycerol O-acyltransferase 1)
- MOGAT2 (monoacylglycerol O-acyltransferase 2)
- MOGAT3 (monoacylglycerol O-acyltransferase 3)
- MTTP (microsomal triglyceride transfer protein)
- P4HB (prolyl 4-hydroxylase subunit beta)
- PLB1 (phospholipase B1)
- PNLIP (pancreatic lipase)
- PNLIPRP1 (pancreatic lipase related protein 1)
- PNLIPRP2 (pancreatic lipase related protein 2 (gene/pseudogene))
- PNPLA3 (patatin like domain 3, 1-acylglycerol-3-phosphate O-acyltransferase)
- PNPLA4 (patatin like domain 4, phospholipase and triacylglycerol lipase)
- SLC27A1 (solute carrier family 27 member 1)
